FGR (Homo sapiens): relations recorded in MSigDB transcription factor motif sets

FGR has its expression controlled by ELF2; ETS2; LMO2; MIF; MYOD1; MYOG; NR1H4; REPIN1; RFX1; STAT5A; TCF3; UBP1; VDR; ZEB1.